# hsa-let-7c-5p

Organism: Homo sapiens
Source: Harmonizome dataset MiRTarBase microRNA Targets
Set type: microRNA
Association: target gene-microRNA associations from low-throughput or high-throughput microRNA targeting studies
Measurement: association by data aggregation

Genes (160):
ACTB, ACTN4, ACVR1B, AGO1, AIDA, ANKRD17, ARL6IP1, ARMC8, ATP2A2, BAZ1B, BCL2L1, BCOR, BPTF, BRD2, BSDC1, C5orf24, C9orf40, CACHD1, CACNG8, CBL, CBX6, CCNB2, CCNC, CCNF, CCNG1,
CDC42BPA, CEP170B, CHD1, CHST6, CNOT3, COPS3, COPS6, COPS8, CSNK2A1, CSTF2T, DCAF7, DCTN5, DDX18, DELE1, DHX9, DICER1, DNAJC16, DNAJC6, DOT1L, DUSP7, EIF3A, EIF3C, EWSR1, EYA3, FANCI,
FKBP10, FLNB, FOXO3, FZD8, GARS1, GATAD2B, GORASP2, GPS1, GSK3A, GTF3C1, HMGA2, HUWE1, INTS14, IP6K1, IPO7, IRF2BP2, ITGA10, JARID2, KIF1B, KRTAP19-1, LAMTOR1, LDHA, LECT2, LTA4H, MBTPS1,
MEF2C, METAP2, METTL25, MKRN1, MPL, MT-ATP6, MT-CO1, MT-CO2, MT-CO3, MT-ND1, MT-ND2, MT-ND4, MT-ND4L, MT-ND5, MYC, MYO9A, NME4, NOTCH2, NPTX1, NRAS, NUDT21, NUP58, PAK4, PCF11, PCGF3,
PEX6, POFUT3, PPAN-P2RY11, PPP2R5E, PRAF2, PRPF8, PRRC2A, PSMB2, PSMG2, PTGES2, PTK2, PTP4A2, QKI, R3HDM2, RAB10, RAB34, RAB5B, RALGAPA2, RAMAC, RAPGEFL1, RFWD3, RPL18A, RPL3, RPS13, RPS24,
RPS4Y1, RYR2, SAFB, SBDS, SF3B4, SH3D19, SIRT1, SKIC8, SLC10A3, SLC12A2, SLC25A1, SLC35A4, SLK, SMARCC1, SMARCD1, SNUPN, SNW1, SRCAP, SUPT16H, TAF5, TAF5L, TAFAZZIN, TGFBR1, TLNRD1, TMEM165,
TMEM184B, TRIM71, TRRAP, TUT1, UBA52, WBP11, WDR3, ZNF526, ZNF581, ZNF614

Link: http://mirtarbase.mbc.nctu.edu.tw/php/detail.php?mirtid=MIRT006403
